# Genes Upregulated In Macrophages M1

Organism: Homo sapiens
Source: Enrichr library Enrichr Users Contributed Lists 2020
Set type: gene lists contributed by users
Resource: https://maayanlab.cloud/Enrichr

Genes (17):
- SLPI (secretory leukocyte peptidase inhibitor)
- VCAM1 (vascular cell adhesion molecule 1)
- EHD1 (EH domain containing 1)
- IL1B (interleukin 1 beta)
- PSTPIP2 (proline-serine-threonine phosphatase interacting protein 2)
- DENR (density regulated re-initiation and release factor)
- PTGES (prostaglandin E synthase)
- DUSP16 (dual specificity phosphatase 16)
- SOCS3 (suppressor of cytokine signaling 3)
- NLRP3 (NLR family pyrin domain containing 3)
- IFRD1 (interferon related developmental regulator 1)
- MIER3 (MIER family member 3)
- KYNU (kynureninase)
- SP100 (SP100 nuclear body protein)
- MEFV (MEFV innate immunity regulator, pyrin)
- NOS2 (nitric oxide synthase 2)
- RTN2 (reticulon 2)
